Organism: Saccharomyces cerevisiae
Source: YeastEnrichr library PPI Hubs BioGRID 2018
Set type: interaction partners of the named gene

Genes (93):
- KEX2 (kexin KEX2)
- SRO9 (Sro9p)
- SLY1 (syntaxin-binding protein)
- MNN11 (alpha-1,6-mannosyltransferase)
- VPS30 (beclin 1)
- ERP1 (Erp1p)
- SNF7 (ESCRT-III subunit protein SNF7)
- BDF1 (chromatin-binding protein BDF1)
- MPT5 (Mpt5p)
- SMY1 (Smy1p)
- YPT52 (Rab family GTPase YPT52)
- YPT32 (Rab family GTPase YPT32)
- STP22 (ubiquitin-binding ESCRT-I subunit protein STP22)
- COG2 (Golgi transport complex subunit COG2)
- TOM1 (E3 ubiquitin-protein ligase TOM1)
- YPT1 (Rab family GTPase YPT1)
- ERD1 (Erd1p)
- SEC24 (COPII subunit SEC24)
- SEC2 (guanine nucleotide exchange factor SEC2)
- BAG6
- HOC1 (alpha-1,6-mannosyltransferase)
- COG3 (Golgi transport complex subunit COG3)
- COG1 (Golgi transport complex subunit COG1)
- GCS1 (GTPase-activating protein GCS1)
- NAB2 (mRNA-binding protein NAB2)
- MRPS17 (mitochondrial 37S ribosomal protein uS17m MRPS17)
- CCR4 (CCR4-NOT core exoribonuclease subunit CCR4)
- AKR1 (palmitoyltransferase AKR1)
- NYV1 (Nyv1p)
- ERV25 (Erv25p)
- MNN2 (alpha-1,2-mannosyltransferase MNN2)
- EMP47 (Emp47p)
- SEC4 (Rab family GTPase SEC4)
- ATG9 (autophagy protein ATG9)
- YIP3 (Yip3p)
- SCC2 (cohesin-loading factor complex subunit SCC2)
- TLG1 (Tlg1p)
- SFB2 (COPII subunit SFB2)
- VPS34 (phosphatidylinositol 3-kinase VPS34)
- SFT1 (Sft1p)
- SEC18 (AAA family ATPase SEC18)
- EMP24 (Emp24p)
- ERP3 (Erp3p)
- VTI1 (v-SNARE protein VTI1)
- RER1 (protein retrieval receptor)
- YKT6 (palmitoyltransferase YKT6)
- NNF2 (Nnf2p)
- GLO3 (ADP-ribosylation factor GTPase-activating protein)
- ERV46 (retrograde cargo receptor ERV46)
- GVP36 (Gvp36p)
- YPT31 (Rab family GTPase YPT31)
- SEC66 (Sec63 complex subunit SEC66)
- SAR1 (Arf family GTPase SAR1)
- PUF3 (mRNA-binding protein PUF3)
- ERV41 (Erv41p)
- SEC22 (SNAP receptor SEC22)
- RABAC1
- GET3 (guanine nucleotide exchange factor GET3)
- ATG8 (ubiquitin-like protein ATG8)
- EHT1 (medium-chain fatty acid ethyl ester synthase/esterase)
- SFB3 (Sfb3p)
- KTR4 (putative mannosyltransferase)
- SNC2 (SNAP receptor SNC2)
- ANP1 (Anp1p)
- ARF1 (Arf family GTPase ARF1)
- KRE2 (alpha-1,2-mannosyltransferase KRE2)
- MNN9 (mannosyltransferase complex subunit MNN9)
- MNN10 (alpha-1,6-mannosyltransferase)
- HMS2 (Hms2p)
- BUL1 (ubiquitin-ubiquitin ligase BUL1)
- VAN1 (Van1p)
- ERP2 (Erp2p)
- YIF1 (protein transporter YIF1)
- SEC23 (GTPase-activating protein SEC23)
- SSA3 (Hsp70 family ATPase SSA3)
- STE50 (Ste50p)
- HEK2 (Hek2p)
- BET1 (Bet1p)
- KTR3 (mannosyltransferase KTR3)
- COG6 (Golgi transport complex subunit COG6)
- ATG27 (Atg27p)
- DHH1 (DExD/H-box ATP-dependent RNA helicase DHH1)
- PMR1 (Ca(2+)/Mn(2+)-transporting P-type ATPase PMR1)
- COG4 (Golgi transport complex subunit COG4)
- SSP120 (nucleobindin SSP120)
- SVP26 (Svp26p)
- CCDC155
- GOS1 (Gos1p)
- ERV14 (cornichon family protein)
- PEP12 (SNAP receptor PEP12)
- KTR1 (alpha-1,2-mannosyltransferase KTR1)
- BOS1 (Bos1p)
- SEC17 (alpha-soluble NSF attachment protein SEC17)

Gene list: SED5
